DGIdb Drug Targets 2026
Organism: Homo sapiens
Source: Harmonizome
Sets of proteins targeted by drugs by data aggregation

## TEMEFOS
Genes: VDR, NFE2L2, AR

## NM-702
Genes: ALDH7A1, TBXAS1, PDE3B, PDE3A

## NPC 17731
Genes: BDKRB2, BDKRB1

## ALFUZOSIN HYDROCHLORIDE
Genes: ADRA1A, ADRA1B, ADRA1D, NFE2L2

## CGP13501
Genes: GLP1R, CYP2D6, CYP3A4

## EQUILIN
A 17-oxo steroid that has formula C18H20O2. (Chemical Entities of Biological Interest Ontology, CHEBI_42309)
Genes: RACGAP1, TARDBP, APEX1, AR

## OXYFLUORFEN
Genes: AR

## PHENSERINE
Genes: BCHE, ACHE, ALDH1A1, MAPT, EHMT2

## REMIBRUTINIB
Genes: BTK

## TETRACONAZOLE
A racemate comprising equal amounts of (R)- and (S)-tetraconazole. A fungicide used to control a range of fungal infections including powdery mildew, rusts, bunt, loose smut and scab. (Chemical Entities of Biological Interest Ontology, CHEBI_81782)
Genes: AR

## ALDUMASTAT
Genes: ADAMTS5

## CIMATEROL
Genes: ADRB3, ADRB1, ADRB2

## DROMOSTANOLONE
Genes: AR

## TRIPHENYLSTANNANOL
Genes: RXRA, KAT2A, ESR1, VDR, AR

## GSK343
Genes: EZH1, EZH2

## ALKYLSULFONATE COMPOUND
Genes: ABCC2

## AZD4017
Genes: AGTR2, HSD11B1, CCKBR

## DUO3
Genes: CHRM2

## LINURON
A member of the class of ureas that is N-methyl urea substituted by a methoxy group at position 1 and a 3,4-dichlorophenyl group at position 3. (Chemical Entities of Biological Interest Ontology, CHEBI_6482)
Genes: AHR, AR

## MICELLAR PACLITAXEL
Genes: BCL2

## DIELDRIN
An organochlorine insecticide that has formula C12H8Cl6O. (Chemical Entities of Biological Interest Ontology, CHEBI_34696)
Genes: NFE2L2, AR

## RIVASTIGMINE TARTRATE
Genes: BCHE, ACHE

## DILTIAZEM MALATE
Genes: CACNA1F, CACNA1D, CACNA1S, CACNA1C

## VNA932
Genes: AVPR2

## MRS1065
Genes: ADORA2A

## MS436
Genes: BRD4

## I-BET151
Genes: DNMT3A, BRD4, BRD3, BRD2, KMT2A, NRAS

## BENAZEPRILAT
Genes: ACE

## METIPRANOLOL
3-(Propan-2-ylamino)propane-1,2-diol in which the hydrogen of the primary hydroxy group is substituted by a 4-acetoxy-2,3,5-trimethylphenoxy group. A non-cardioselective beta-blocker, it is used to lower intra-ocular pressure in the management of open-angle glaucoma. (Chemical Entities of Biological Interest Ontology, CHEBI_6897)
Genes: ADRB1, ADRB2, AR

## CLOPIDOGREL (ACTIVE METABOLITE)
Genes: P2RY12

